Organism: Mus musculus
Source: miEAA, miRWalk GO mature

microRNAs (1):
mmu-miR-24-3p

microRNA set: GO0030008 trapp complex
